Organism: Rattus norvegicus
Source: Gene Ontology annotations
Aspect: molecular function
Evidence codes: ISO sequence orthology; ISS sequence or structural similarity

Genes annotated directly (1):
- Abcb7 (ATP binding cassette subfamily B member 7): enables, ISS; ISO

GO term: ABC-type iron-sulfur cluster transporter activity
Catalysis of the reaction: ATP + H2O + iron-sulfur cluster(in) = ADP + phosphate + iron-sulfur cluster(out).
Identifier: GO:0140481
Synonyms: ATPase-coupled Fe-S cluster transmembrane transporter activity
Parent terms: is a ABC-type transporter activity
